Transcription factor: BHLHA9 (basic helix-loop-helix family member a9)
Species: Homo sapiens
Database: ChEA3 tissue library, pancreas
Content: genes co-expressed with the factor in samples of this tissue

Co-expressed genes (300):
UBE2S, DDX39BP2, RP11-501C14.7, DRAP1, MT1L, FBL, AC108032.1, IGLJCOR18, CYB5R2, TP53TG3B, CARD18, FBXO27, EIF3K, CGAS, CLTA, KRT32, CTD-2224J9.4, RP11-679I18.4, RPS16, HHIPL2, RP11-411G2.1, H2BC16P, BTG4, ERVV-1, NPIPB7,
VN1R96P, NFKBIB, PSMC4, SAR1AP1, OTUB2, RP11-126O22.1, EIF3B, RP11-613E4.4, ACP7, C10orf90, DEFB117, NRIP3, PAF1, RBMXL2, MRPS5P4, AC005040.3, SSX4, SSX4B, MRPS12, ZNF195, RPL36AP29, COX6CP5, FAM43A, BARX1, SNX18P23,
MED15P5, CEP55, RP11-561N12.8, ACOT12, CEND1, FZD9, SPDYE20P, PFN3, MT1A, RFPL4A, HOXC13, TRBV20OR9-2, HMGB3P24, RPLP0P1, UBE2M, FHL2, OOEP, ADORA2B, ATF5, ZNF546, MYADML2, HMX2, TIMM50, CTB-14A14.2, B3GAT3P1,
SPDYE17, RP11-125H8.1, ATP8B3, IFIT1P1, SH2D5, CRIPTOP7, DNAJC9, RP11-737G21.1, RGS20, RP11-320L11.2, MCOLN2, HMGB3P13, CBX3, G6PD, MRTO4, AC090505.5, EID2, ZNHIT6, MRGBP, IL31RA, ZNRF4, DBIP2, BUB3, SYCP2, RRM2,
CEP20, NTSR2, PIR, CDCA5, RP11-564D11.3, GOLM2P1, PPP1R14A, AC073135.3, GLA, CCNP, RASL11A, DLL3, COL11A2, AC242988.1, HJURP, RPL7P3, AL590763.5, FANK1, RUMY4, CDCA8, PGAM5, ZNF780B, RP11-536C10.19, RUMY2, VAX1,
ALYREF, PRELID3BP5, CTPS1, NEU4, KIF4A, ZNF878, TMEM278, HOXC11, RP11-38J22.2, KCTD5, TCP1, EBLN1, IL5, PHLDA2, SNF8, EIF4A2P2, FAAP24, RP11-496I2.5, WDR76, AC110615.1, RP11-350E12.4, CCDC137, CENPVL1, RP11-141O19.1, CENPA,
PDCD2, CTD-2011G17.1, CABYR, CFAP58, RNF151, FBXO47, BLID, MT1DP, BIRC5, POLR2D, RP11-654E17.2, RP1-81D8.4, MED29, TMEM41B, CALR3, DDIAS, CIMAP1D, RP11-561N12.6, MT1CP, POLR1E, RP11-568K15.2, ALX4, PUS1, PRC1, HOXC10,
HSPB1P2, NUP43, RP11-501H19.2, HSF2BP, ELOVL3, CCT6A, PRAME, PRIM2, TPX2, SGO2, IQCF2, EIF3EP1, TRIM60P18, OIP5, DPPA5, RPL39P36, COMMD4, CH507-42P11.2, RP11-362M19.1, CENPH, CES1P2, RP11-296A16.1, BCCIP, TMEM156, ARHGAP11A,
INPP5A, WT1, RPF2, FBXO17, PSMD13, RUMY1, ELMOD1, GARIN2, CASP1P1, HAUS2, RIC8A, ZAR1L, CIP2A, MELK, TRAV8-4, PSRC1, SLC10A4, NDUFB4P11, GDF5, ERCC6L, ELOVL2, BAG2, FOXF2, DYRK1B, CRLF2,
DDX43, CTDNEP1, SRSF2, GINS1, GLRX3, EIF3J, CHRNA10, RP3-525L6.2, LIPF, GATA5, RHOG, RFC4, RP11-61D1.2, IL18, KIF2C, MYADM, SPANXB1, PRR23A, MIMS1, OBP2B, TYMS, KIF23, KIF25, HNRNPAB, PIMREG,
LRP8, EMD, BUB1B, RP11-561N12.5, FOXO1B, HOXC12, ZWINT, HMX3, CTD-2021A8.2, H2AX, TBX1, KRT8P12, ANKRD18B, SUPT5H, RP11-485B17.3, RP11-55J15.2, HSP90AB1, OR8B9P, MYBL1, FIGNL1, RP11-561N12.1, CEMP1, RP11-467L13.5, TRMT2B, ECHDC1,
PCNPP1, TTK, DEPDC1, SSX19P, RP11-1223D19.1, RP5-866L20.2, ZNF215, SAMD4B, PAX2, YWHABP1, ALKBH2, ISCA1P4, TMEM270, SMIM45, U2AF2, BUB1, ATP5MC1P4, NUDT1, SPAG5, WNT9A, TSEN34, SMNDC1, RP11-110I1.5, DHX32, RPL29P23
